Transcription factor: EMX2 (empty spiracles homeobox 2)
Species: Homo sapiens
Database: ChEA3 tissue library, hematopoietic
Content: genes co-expressed with the factor in samples of this tissue

Co-expressed genes (300):
SLC25A48, PPM1N, LMO3, HES7, RPS3AP46, RP5-875O13.6, CELF5, GBP1P1, HMGN1P14, GCM1, SDC3, MTHFD2P1, AC091493.1, ZNF66, GRIA4, CELF4, HINT3, SOWAHB, UBTFL9, CTC1, EFR3B, CACNA1E, GFY, SCAND3, NOVA1,
BCDIN3D, GPR85, TMEM107, ZNF688, IGLV3-4, AC004870.5, DPP9, ELK2AP, CSKMT, MAPKAPK5P1, SCUBE1, MEIOSIN, IGLCOR22-2, CFAP157, RP11-677O4.4, PCMTD1P1, PDGFA, NPM1P14, HNRNPABP1, AC004386.4, KNCN, OR51G2, TMC5, CNOT7P2, KLLN,
SNX18P14, KLF14, ADRB1, OR4F16, OR4F29, CTB-60B18.22, ACTR3BP3, PCNX2, RP11-702C7.2, KCNK16, CNKSR2, DPP6, CHST5, TRIM72, SFI1, CYP2G2P, OPN1MW3, RAC1P9, ADAMTS18, AC073150.6, ZNF75A, RP11-451H23.2, RGS7BP, ENPP1, RP11-93O17.2,
EXOC7P1, TFAP2C, GABBR2, ASS1P5, POU2F3, FGF18, CACNA1A, PGLYRP2, RPL12P23, RPL12P34, RAB12, RP4-799P18.5, AC064850.4, RP11-707M1.1, PPIL6, RP11-113I24.1, MSX1, IFNL4, RPL3P8, DUX4L45, AC008686.1, RP11-43P5.1, NIFKP4, CEACAM18, FAM110D,
RP11-748H22.1, CDKL1, HMGB4, RP11-500M8.6, CTD-2062F14.2, GPR35, SLC35G6, RP11-451G4.2, ALG14, ZNF280A, ARL6IP1P2, SNHG32, SNRPGP2, MIR9-1HG, ST13P2, CTB-54O9.9, LRRC37A, CTC-534B23.1, RP11-354K4.1, TIMM50, ARHGAP44, PGBD4, DUXAP6, SIAE, RFPL4AP1,
TUBA3C, OR6V1, NEFHP1, GPR15LG, ALOX12P1, ADAM24P, RP11-462H3.2, ELOA3BP, OR2J2, OR51A5P, RP11-263F14.3, PRAMEF8, MROH2B, ACTN2, ZNF859P, MDGA2, OSBPL9P4, NDUFS7, RP11-146E13.5, SFTPC, RP11-719N22.1, ASS1P7, AC002069.6, RP11-536P16.8, RP11-21I4.2,
MEMO1P4, RP1-154J13.3, OR52B4, RP1-215K18.4, IGLVVI-25-1, RP11-54P19.1, OR2L5, GCNT1P4, OR51F5P, RP11-444B24.2, UBTFL11, GAS2L1P1, OR2L3, OR2H4P, NMNAT1P5, RP11-536P16.4, GAST, OR2V2, NKX1-1, OR4X1, OR51A2, DGAT2L6, VN1R79P, ELSPBP1, SPRR4,
SLC6A10P, GPR6, RP11-402P6.3, RP11-402P6.4, YR211F11.2, CH17-118O6.4, OR51T1, OR52J2P, OR10D1P, RP11-31H15.2, RAB5CP2, CCT8L2, RPL5P21, APCS, C19orf48P, AC004945.1, HTATSF1P1, BCL9P1, FOXN3P1, RP11-566K19.11, CTC-320C6.1, PSG2, AC097463.1, OPN4, COX6B1P6,
FOXP2, KLHL38, SPMAP2, ZNF402P, UBE2MP1, OR51F4P, NEUROD6, RP11-598O8.1, PRAMEF12, RP11-1379J22.7, PPP1R26P4, RP11-1H8.6, CSAG4, AKR1B10P1, RP11-707E21.1, AC024082.3, FAM187B, LA16C-60G3.7, CPEB1, RP11-521C20.1, FGF8, CGB3, IL22RA1, P2RX2, HAO2,
RP4-808O4.2, ZNF733P, SNCB, RP11-154D6.2, RP11-74D3.2, RP11-432M8.14, RNASEH1P1, AWAT1, SRD5A3P1, RP11-959F10.4, ABC7-42418200C9.1, RCN1P1, IGLV3-26, OR7E155P, OTOL1, BARHL1, HSD3BP5, PPIAL4G, UGT2B10, SMPD4P2, RP1-153P14.3, RP11-69H7.2, PTGIR, OSBPL9P3, VN1R68P,
AC018641.7, RP13-582O9.6, RP5-928E24.4, LA16C-60H5.7, EMP2, RP5-1158E12.2, ROR1, TAGLN2P1, OR11G2, FGF20, MTCO2P6, RP11-497J7.1, RP5-874C20.7, MMACHC, RBMXL3, ASB9P1, ZNF578, SNX18P1Y, RTL3, RP11-983G14.5, RABGGTB, RPS2P45, TRIML2, NMNAT1P4, C12orf57,
DNAJB5P1, NTMT2, RP11-107P7.6, ARHGAP23P1, AC083899.1, OPRK1, ZNF285CP, RP11-49I11.2, TCP10L2, ATOH1, RP11-399D15.1, OR13C4, PPM1AP1, ANKS4B, AC004066.2, TUBA3E, ZNF414, PCDH17, UST, PRAC2, RBFOX1, PCDHB1, LHX8, GREP1, FSD2
